Multiple mitochondrial dysfunctions syndrome type 6
Homo sapiens, Orphanet rare diseases and associated genes

A rare mitochondrial disease characterized by onset of episodic developmental regression in the first year of life, often in the setting of febrile illnesses, as well as hypotonia and seizures or refractory epileptic encephalopathy. Other observed features include ataxia, dystonia, or optic atrophy, among others. Patients do not achieve independent ambulation or meaningful speech. Brain imaging may show progressive cerebellar or diffuse atrophy and signal abnormalities of the basal ganglia. Serum lactate is often elevated.

Identifier: ORPHA:569290
Parent terms: is a Multiple mitochondrial dysfunctions syndrome; is a Genetic neurodegenerative disease; is a Rare neurodegenerative disease

Associated genes (1):
- PMPCB (peptidase, mitochondrial processing subunit beta): disease-causing germline mutation(s), PMID:29576218
